Organism: Homo sapiens
Source: miEAA, miRTarBase mature

microRNAs (4):
- hsa-miR-24-3p
- hsa-miR-324-3p
- hsa-miR-335-5p
- hsa-miR-34a-5p

microRNA set: MAGI1
